Organism: Mus musculus
Source: Gene Ontology annotations
Aspect: biological process
Evidence codes: IDA direct assay; IEA electronic annotation; IMP mutant phenotype; ISO sequence orthology

Genes annotated directly (8):
- Ddias (DNA damage-induced apoptosis suppressor): acts upstream of or within, IMP (occurs in fibroblast) PMID:17515607
- Dapk1 (death associated protein kinase 1): involved in, IEA; ISO
- Trp53inp1 (transformation related protein 53 inducible nuclear protein 1): acts upstream of or within, IDA PMID:11557757
- Cd36 (CD36 molecule): involved in, IMP PMID:20978343
- Tmigd1 (transmembrane and immunoglobulin domain containing 1): acts upstream of or within, IDA PMID:26342724
- Prkcd (protein kinase C, delta): involved in, IEA; ISO
- Oxr1 (oxidation resistance 1): acts upstream of or within, IMP PMID:22028674
- Prkd1 (protein kinase D1): involved in, IEA; ISO

Further genes annotated to more specific terms (2):
- Mgst1 (microsomal glutathione S-transferase 1)
- Sin3a (SIN3 transcription regulator family member A)

GO term: cellular response to hydroperoxide
Any process that results in a change in state or activity of a cell (in terms of movement, secretion, enzyme production, gene expression, etc.) as a result of a hydroperoxide stimulus. Hydroperoxides are monosubstitution products of hydrogen peroxide, HOOH.
Identifier: GO:0071447
Parent terms: is a response to hydroperoxide; is a cellular response to oxidative stress; is a cellular response to oxygen-containing compound
Child terms with annotated genes: cellular response to alkyl hydroperoxide (1); cellular response to lipid hydroperoxide (1)
